BIOCARTA_NO2IL12_PATHWAY
Homo sapiens, MSigDB C2, Enrichment Map gene sets

Genes (11):
CXCR3, CD2, IFNG, CD3D, CCR5, TYK2, NOS2, CD3E, IL12RB1, STAT4, CD3G
